Organism: Escherichia coli K-12
Source: Gene Ontology annotations
Aspect: molecular function
Evidence codes: IDA direct assay; IEA electronic annotation

Genes annotated directly (1):
- hisB: enables, IDA PMID:6284708; IEA

GO term: histidinol-phosphatase activity
Catalysis of the reaction: L-histidinol phosphate + H2O = L-histidinol + phosphate.
Identifier: GO:0004401
Parent terms: is a phosphatase activity
